GO term: plastoglobule organization
Species: Arabidopsis thaliana
Database: Gene Ontology annotations
Description: A process that is carried out at the cellular level which results in the assembly, arrangement of constituent parts, or disassembly of the plastoglobule. Plastoglobule is a lipoprotein particle present in chloroplasts. They are rich in non-polar lipids (triglycerides, esters) as well as in prenylquinones, plastoquinone and tocopherols. Plastoglobules are often associated with thylakoid membranes, suggesting an exchange of lipids with thylakoids.
Identifier: GO:0080177
Synonyms: plastoglobule organisation
Parent terms: is a cellular component organization; part of chloroplast organization
Aspect: biological process
Evidence codes: IMP mutant phenotype

Genes annotated directly (2):
- AT1G79600 (Protein kinase superfamily protein): involved in, IMP PMID:23673981
- ACDO1 (Protein kinase superfamily protein): involved in, IMP PMID:23673981; IMP PMID:24267661
